N-acetylglucosamine metabolic process (GO:0006044)
Homo sapiens, miEAA, GO Annotations indirect mature

microRNAs (211):
hsa-miR-142-5p, hsa-miR-619-5p, hsa-miR-2467-3p, hsa-miR-376c-5p, hsa-miR-6779-5p, hsa-miR-519c-3p, hsa-miR-1827, hsa-miR-6883-5p, hsa-miR-769-3p, hsa-miR-6799-5p, hsa-miR-450a-2-3p, hsa-miR-3620-5p, hsa-miR-7151-3p, hsa-miR-766-3p, hsa-miR-505-5p, hsa-let-7c-5p, hsa-miR-575, hsa-miR-3612, hsa-miR-451b, hsa-miR-93-5p, hsa-miR-98-5p, hsa-miR-4676-5p, hsa-miR-519d-3p, hsa-miR-4696, hsa-miR-4437,
hsa-miR-371a-5p, hsa-miR-4649-5p, hsa-miR-6511a-5p, hsa-miR-6821-3p, hsa-miR-2277-3p, hsa-miR-637, hsa-miR-3609, hsa-miR-6818-5p, hsa-miR-6825-5p, hsa-miR-6747-3p, hsa-miR-30b-3p, hsa-miR-5581-5p, hsa-miR-6810-5p, hsa-miR-888-5p, hsa-miR-5590-3p, hsa-miR-3135b, hsa-miR-3614-3p, hsa-miR-5089-5p, hsa-miR-367-3p, hsa-miR-4433a-3p, hsa-miR-378a-5p, hsa-miR-25-3p, hsa-miR-450b-3p, hsa-miR-6509-3p, hsa-miR-2276-3p,
hsa-miR-345-5p, hsa-miR-5011-5p, hsa-miR-5186, hsa-miR-6778-3p, hsa-miR-92b-3p, hsa-miR-506-5p, hsa-miR-6131, hsa-miR-5010-5p, hsa-miR-1273h-5p, hsa-miR-6789-3p, hsa-miR-1343-5p, hsa-miR-122-5p, hsa-miR-1587, hsa-miR-218-5p, hsa-miR-92a-3p, hsa-miR-26b-5p, hsa-miR-1323, hsa-miR-2355-5p, hsa-miR-18a-5p, hsa-miR-32-5p, hsa-miR-4731-5p, hsa-miR-30c-5p, hsa-miR-6867-5p, hsa-miR-4522, hsa-miR-3689c,
hsa-miR-3681-5p, hsa-miR-4430, hsa-miR-371b-5p, hsa-miR-6790-3p, hsa-miR-6875-3p, hsa-miR-377-5p, hsa-miR-5589-5p, hsa-miR-6741-3p, hsa-miR-4796-3p, hsa-miR-6083, hsa-miR-4659a-3p, hsa-miR-6849-3p, hsa-miR-4525, hsa-miR-376b-5p, hsa-miR-7703, hsa-miR-650, hsa-miR-519e-5p, hsa-miR-1304-3p, hsa-miR-526b-3p, hsa-miR-4537, hsa-miR-8059, hsa-miR-6513-3p, hsa-miR-181a-2-3p, hsa-miR-4768-3p, hsa-miR-7106-5p,
hsa-miR-8070, hsa-miR-4297, hsa-miR-595, hsa-miR-4698, hsa-miR-7111-5p, hsa-miR-6890-3p, hsa-miR-652-3p, hsa-miR-6852-5p, hsa-miR-3689b-3p, hsa-miR-3663-5p, hsa-miR-455-3p, hsa-miR-4646-5p, hsa-miR-548ah-5p, hsa-miR-192-5p, hsa-miR-17-5p, hsa-miR-8079, hsa-miR-519d-5p, hsa-miR-4325, hsa-miR-4432, hsa-miR-6516-5p, hsa-miR-6848-3p, hsa-miR-3973, hsa-miR-204-3p, hsa-miR-4257, hsa-miR-6857-5p,
hsa-miR-4466, hsa-miR-519a-3p, hsa-miR-190a-3p, hsa-miR-635, hsa-miR-6720-5p, hsa-miR-106a-5p, hsa-miR-6729-5p, hsa-miR-4638-5p, hsa-miR-3150a-3p, hsa-miR-106b-5p, hsa-miR-4729, hsa-miR-5698, hsa-miR-3120-3p, hsa-miR-1261, hsa-miR-661, hsa-miR-27a-3p, hsa-miR-4723-5p, hsa-miR-640, hsa-miR-6785-5p, hsa-miR-3192-5p, hsa-miR-548o-3p, hsa-miR-4659b-3p, hsa-miR-149-3p, hsa-miR-4674, hsa-miR-4486,
hsa-miR-3175, hsa-miR-4647, hsa-miR-3689a-3p, hsa-miR-6086, hsa-miR-335-5p, hsa-miR-4252, hsa-miR-363-3p, hsa-miR-4471, hsa-miR-4438, hsa-miR-6849-5p, hsa-miR-143-5p, hsa-miR-3652, hsa-miR-515-5p, hsa-miR-6843-3p, hsa-miR-215-5p, hsa-miR-625-5p, hsa-miR-4728-5p, hsa-miR-6499-3p, hsa-miR-373-5p, hsa-miR-1292-5p, hsa-miR-6780a-5p, hsa-miR-6504-3p, hsa-miR-6763-5p, hsa-miR-2110, hsa-miR-4284,
hsa-miR-504-3p, hsa-miR-4279, hsa-miR-4426, hsa-miR-6774-5p, hsa-miR-508-5p, hsa-miR-4662b, hsa-miR-675-5p, hsa-miR-548l, hsa-miR-1976, hsa-miR-4722-3p, hsa-miR-616-5p, hsa-miR-5695, hsa-miR-3145-5p, hsa-miR-20a-5p, hsa-miR-1227-3p, hsa-miR-4793-3p, hsa-miR-939-5p, hsa-miR-6513-5p, hsa-miR-124-3p, hsa-miR-7851-3p, hsa-miR-27b-3p, hsa-miR-1275, hsa-miR-1910-3p, hsa-miR-6727-3p, hsa-miR-20b-5p,
hsa-miR-519b-3p, hsa-miR-6870-5p, hsa-miR-372-5p, hsa-miR-6512-3p, hsa-miR-1206, hsa-miR-574-5p, hsa-miR-6728-5p, hsa-miR-550b-2-5p, hsa-miR-1245a, hsa-miR-4665-5p, hsa-miR-490-3p
